Organism: Saccharomyces cerevisiae S288C
Source: Alliance of Genome Resources disease annotations
Evidence codes: IEA electronic annotation

Associated genes (4):
- BUD23 (18S rRNA (guanine1575-N7)-methyltransferase): implicated via orthology, IEA based on BUD23 (Hsa)
- NOP2 (rRNA (cytosine-C5-)-methyltransferase NOP2): implicated via orthology, IEA based on nsun-1 (Cel)
- RCM1 (rRNA (cytosine-C5-)-methyltransferase RCM1): implicated via orthology, IEA based on nsun-5 (Cel)
- TIF3 (Tif3p): implicated via orthology, IEA based on Eif4h (Mmu)

Disease: Williams-Beuren syndrome
A syndrome that is characterized by mild to moderate intellectual disability, a broad forehead, a short nose with a broad tip, full cheeks, and a wide mouth with full lips and difficulty with visual-spatial tasks and has material basis in hemizygous deletion of 1.5 to 1.8 Mb on chromosome 7q11.23.
Identifier: DOID:1928
Synonyms: Beuren syndrome; chromosome 7q11.23 deletion syndrome; chromosome 7q11.23 deletion syndrome, 1.5- to 1.8-MB; Fanconi Schlesinger syndrome; hypercalcemia-supravalvar aortic stenoses; hypercalcemia supravalvar aortic stenosis
Parent terms: is a autosomal dominant disease; is a chromosomal deletion syndrome; is a intellectual disability; is a supravalvular aortic stenosis
